# somatodendritic compartment

Organism: Mus musculus
Source: Gene Ontology annotations
Aspect: cellular component
Further genes annotated only to more specific terms: 1202
Evidence codes: IDA direct assay; IEA electronic annotation; ISO sequence orthology; ISS sequence or structural similarity

The region of a neuron that includes the cell body (cell soma) and dendrite(s), but excludes the axon.

Genes annotated directly (21):
- Cacng2 (calcium channel, voltage-dependent, gamma subunit 2): located in, IDA PMID:18341993
- Cacng3 (calcium channel, voltage-dependent, gamma subunit 3): located in, IDA PMID:18341993
- Cacng4 (calcium channel, voltage-dependent, gamma subunit 4): located in, IDA PMID:18341993
- Dab2ip (disabled 2 interacting protein): located in, IEA
- Gria1 (glutamate receptor, ionotropic, AMPA1 (alpha 1)): located in, IDA PMID:18341993
- Gria2 (glutamate receptor, ionotropic, AMPA2 (alpha 2)): located in, IDA PMID:18341993
- Grid2 (glutamate receptor, ionotropic, delta 2): located in, IDA PMID:18341993
- Hcn1 (hyperpolarization activated cyclic nucleotide gated potassium channel 1): located in, ISO; IEA
- Hcn2 (hyperpolarization-activated, cyclic nucleotide-gated K+ 2): located in, ISO; IEA
- Jam2 (junction adhesion molecule 2): located in, IDA PMID:27499083
- Ldlr (low density lipoprotein receptor): located in, IDA PMID:18341993
- Map1b (microtubule-associated protein 1B): located in, ISO; IEA
- Nsg1 (neuron specific gene family member 1): located in, ISS; ISO; IEA
- Rab5a (RAB5A, member RAS oncogene family): located in, ISS (part of hippocampal neuron); ISO; IEA
- Rasal2 (RAS protein activator like 2): located in, IEA
- Slc4a10 (solute carrier family 4, sodium bicarbonate cotransporter-like, member 10): located in, IDA PMID:24905082
- Snap25 (synaptosomal-associated protein 25): located in, IDA (part of dopaminergic neuron) PMID:21576241
- Stx4a (syntaxin 4A (placental)): located in, IEA; ISO
- Syngap1 (synaptic Ras GTPase activating protein 1 homolog (rat)): located in, IEA
- Syt4 (synaptotagmin IV): located in, IDA (part of layer of neocortex; part of pyramidal neuron) PMID:12135783
- Tmem108 (transmembrane protein 108): located in, IDA PMID:21849472

Genes annotated directly: located in, ISO (5):
- Kcnmb1 (potassium large conductance calcium-activated channel, subfamily M, beta member 1)
- Mapt (microtubule-associated protein tau)
- Kcnq3 (potassium voltage-gated channel, subfamily Q, member 3)
- Afdn (afadin, adherens junction formation factor)
- Tiam1 (T cell lymphoma invasion and metastasis 1)

Identifier: GO:0036477
Parent terms: is a cellular anatomical structure
Child terms with annotated genes: neuronal cell body (829); dendritic tree (876)
